Organism: Mus musculus
Source: miEAA, GO Annotations indirect mature

microRNAs (7):
mmu-miR-340-5p mmu-miR-3092-3p mmu-miR-342-3p mmu-miR-377-3p mmu-miR-26a-5p mmu-miR-3102-5p mmu-miR-425-5p

microRNA set: developmental cell growth (GO:0048588)
